# Coronary Atherosclerosis

Organism: Homo sapiens
Source: miEAA, HMDD precursor

microRNAs (6):
- hsa-mir-100
- hsa-mir-125a
- hsa-mir-155
- hsa-mir-199b
- hsa-mir-21
- hsa-mir-221
